Organism: Gallus gallus
Source: Gene Ontology annotations
Aspect: cellular component
Evidence codes: IEA electronic annotation

Genes annotated directly (1):
- PMS1 (PMS1 homolog 1, mismatch repair system component): part of, IEA

GO term: MutLbeta complex
A heterodimer involved in the recognition of base-base and small insertion/deletion mismatches. In human the complex consists of two subunits, MLH1 and PMS1.
Identifier: GO:0032390
Synonyms: MLH1/PMS1 complex
Parent terms: is a mismatch repair complex; is a nuclear protein-containing complex
